# multiple epiphyseal dysplasia 5

Organism: Xenopus laevis
Source: Alliance of Genome Resources disease annotations
Evidence codes: IEA electronic annotation

A multiple epiphyseal dysplasia that has material basis in heterozygous mutation in the MATN3 gene on chromosome 2p24.

Associated genes (2):
- matn3.L (matrilin 3 L homeolog): implicated via orthology, IEA based on MATN3 (Hsa)
- matn3.S (matrilin 3 S homeolog): implicated via orthology, IEA based on MATN3 (Hsa)

Identifier: DOID:0070299
Synonyms: BHMED; bilateral hereditary microepiphyseal dysplasia; EDM5; multiple epiphyseal dysplasia, MATN3-related; MULTIPLE EPIPHYSEAL DYSPLASIA TYPE 5
Parent terms: is a autosomal dominant disease; is a multiple epiphyseal dysplasia
